positive regulation of DNA-directed DNA polymerase activity
Drosophila melanogaster, Gene Ontology annotations

Any process that activates or increases the frequency, rate or extent of DNA-directed DNA polymerase activity.

Identifier: GO:1900264
Synonyms: activation of deoxynucleoside-triphosphate:DNA deoxynucleotidyltransferase (DNA-directed) activity; activation of deoxyribonucleic acid duplicase activity; activation of deoxyribonucleic duplicase activity; activation of DNA duplicase activity; activation of DNA nucleotidyltransferase (DNA-directed) activity; activation of DNA replicase activity
Parent terms: is a positive regulation of catalytic activity; is a regulation of transferase activity; is a positive regulation of DNA biosynthetic process
Aspect: biological process
Evidence codes: IMP mutant phenotype

Genes annotated directly (1):
- mtSSB (mitochondrial single stranded DNA-binding protein): involved in, IMP PMID:14754882
